Gene list: phosphatidylcholine acyl-chain remodeling
Species: Homo sapiens
Database: Harmonizome dataset GO Biological Process Annotations 2023
Description: Remodeling the acyl chains of phosphatidylcholine, through sequential deacylation and re-acylation reactions, to generate phosphatidylcholine containing different types of fatty acid acyl chains. (Gene Ontology, GO_0036151)
Link: http://amigo.geneontology.org/amigo/term/GO_0036151
Set type: biological process
Association: gene-biological process associations from curated gene annotations
Measurement: association by literature curation

Genes (13):
LPCAT2, MBOAT7, PLA2G4C, MBOAT2, NR1H3, TSPO, PLA2G4A, PLB1, LPCAT3, LPCAT1, TMEM86B, NR1H2, PLA2G2F
